Organism: Danio rerio
Source: ZFIN single-gene phenotypes, by affected structure or process
Aspect: biological process

Genes whose perturbation gives this phenotype (1):
- ctsd (cathepsin D): (disrupted) WT + MO1-ctsd ZDB-PUB-130322-33

Further genes annotated to more specific terms (41):
- buf
- slp
- tur
- tm4sf5 (transmembrane 4 L six family member 5)
- fapz
- slw
- popdc2 (popeye domain cAMP effector 2)
- unm_tm271b
- unm_tg248c
- dld (deltaD)
- myo18b (myosin XVIIIB)
- lamc1 (laminin subunit gamma 1)
- dus
- myod1 (myogenic differentiation 1)
- unm_tu254
- nfixa (nuclear factor I/Xa)
- sne
- fub
- cert1a (ceramide transporter 1a)
- f11r.1 (F11 receptor, tandem duplicate 1)
- dag1 (dystroglycan 1)
- washc4 (WASH complex subunit 4)
- selenon (selenoprotein N)
- sky
- dmd (dystrophin)
- mymk (myomaker, myoblast fusion factor)
- unm_tb222c
- lnc.lemp (lncRNA encoded micropeptide)
- unm_tt254b
- unm_tj254
- lamb1a (laminin subunit beta 1a)
- inpp5ka (inositol polyphosphate-5-phosphatase Ka)
- sil1 (SIL1 nucleotide exchange factor)
- unm_te252
- nup210 (nucleoporin 210)
- hem
- lama2 (laminin subunit alpha 2)
- shha (sonic hedgehog signaling molecule a)
- mah
- nphs1 (NPHS1 adhesion molecule, nephrin)
- boc (BOC cell adhesion associated, oncogene regulated)

Phenotype: myotube cell development
The process aimed at the progression of a myotube cell over time, from initial commitment of the cell to a specific fate, to the fully functional differentiated cell. Myotubes are multinucleated cells that are formed when proliferating myoblasts exit the cell cycle, differentiate and fuse.
Identifier: GO:0014904
Parent terms: is a striated muscle cell development; part of myotube differentiation
Child terms with annotated genes: skeletal muscle fiber development (41)
